GO term: monoamine transmembrane transporter activity
Species: Gallus gallus
Database: Gene Ontology annotations
Description: Enables the transfer of monoamines, organic compounds that contain one amino group that is connected to an aromatic ring by an ethylene group (-CH2-CH2-), from one side of a membrane to the other.
Identifier: GO:0008504
Parent terms: is a active transmembrane transporter activity
Child terms with annotated genes: dopamine:sodium symporter activity (1); norepinephrine:sodium symporter activity (1); serotonin:sodium:chloride symporter activity (4); monoamine:proton antiporter activity (4)
Aspect: molecular function
Evidence codes: IBA biological aspect of ancestor; IEA electronic annotation

Genes annotated directly (1):
- SLC29A4 (solute carrier family 29 member 4): enables, IBA; IEA

Genes annotated directly: enables, IEA (4):
- SLC22A3 (solute carrier family 22 member 3)
- SLC29A3 (solute carrier family 29 member 3)
- SLC6A2 (solute carrier family 6 member 2)
- SLC6A4 (solute carrier family 6 member 4)

Further genes annotated to more specific terms (5):
A0A8V0Z2H4 SLC18A2 LOC112533511 SLC18A3 SLC18B1
